# HSC4

Organism: Homo sapiens
Source: Harmonizome dataset CCLE Cell Line Gene Mutation Profiles
Set type: cell line
Association: gene-cell line associations by mutation of gene in cell line
Measurement: gene mutation by hybrid capture sequencing

A immortal human tongue-derived cell line cell that has the characteristics: Human tongue squamous cell carcinoma derived cell line. TKG0489 (Deposited from Tohoku Univ.). (Cell Line Ontology, CLO_0051567)

Genes (97):
ADAM28, ADGRG4, AKAP12, AKAP9, ARHGEF7, ARNT, ATP13A5, BICRA, BUB1B, CCND1, CCND2, CDC73, CDH2, CDK11B, CDKN2A, CEP43, CLTCL1, CTNNB1, DST, EHBP1, EIF2AK4, EPHA6, ETV1, FGFR3, FLI1,
FN1, GRIA3, GSDME, GUCY2C, GUCY2F, HIF1A, IL17RD, ILK, ITGB4, ITGB8, ITPR2, JAG1, KALRN, KAT6B, KLK7, KMT2C, KSR1, KTN1, LATS2, MAF, MAML3, MAP3K1, MAPKAPK3, MDM2, MECOM,
MKNK1, MLH1, MLLT10, NCAM1, NCOA3, NFIA, NOS2, NOTCH2, NOTCH4, NR1H2, NR3C1, NUP214, PALB2, PAX3, PAXIP1, PDE4DIP, PDGFRA, PIK3C2G, PLCB2, PLCG2, PNMT, PRKDC, PTEN, RAD50, RECQL4,
RPGRIP1, RPS6KL1, RXRA, SACS, SCRIB, SET, SLC14A1, SMG1, SRPK1, STK25, STK31, TAF1, TEC, TLK1, TP53, TTBK1, TTN, TYRO3, VEGFC, WRN, ZMYM2, ZNF497
